Organism: Homo sapiens
Source: GTRD 20.06 (part 1 of 3)
Method: at least one ChIP-seq meta-cluster of the factor in the promoter, -1000 to +100 bp from the transcription start site

Bound genes (6998):
AADAT, AAGAB, AAK1, AAMP, AAR2, AARS2, AASDH, AASDHPPT, AASS, ABCA10, ABCA11P, ABCA2, ABCA4, ABCA5, ABCA7, ABCB10, ABCB8, ABCB9, ABCC3, ABCC4, ABCC5, ABCD4, ABCE1, ABCF1, ABCG2,
ABHD12, ABHD13, ABHD14A, ABHD14A-ACY1, ABHD14B, ABHD15, ABHD18, ABHD2, ABHD3, ABHD8, ABL1, ABL2, ABR, ABT1, ABTB2, ABTB3, AC004691.1, AC004771.3, AC004771.4, AC004817.3, AC004869.2, AC005225.2, AC005256.1, AC005332.4, AC005355.1,
AC005486.1, AC005540.1, AC005614.1, AC005703.1, AC005736.2, AC005746.2, AC005759.1, AC005786.2, AC005912.2, AC005972.1, AC005972.3, AC006483.2, AC007375.3, AC007513.1, AC007950.2, AC008147.1, AC008438.2, AC008443.4, AC008543.5, AC008572.1, AC008608.2, AC008676.1, AC008686.1, AC008734.2, AC008735.1,
AC008738.5, AC008750.5, AC008764.6, AC008840.1, AC009061.1, AC009093.4, AC009126.1, AC009133.2, AC009269.3, AC009309.1, AC009812.1, AC010201.1, AC010271.2, AC010319.3, AC010327.5, AC010336.1, AC010632.1, AC010761.5, AC010761.6, AC010980.1, AC010997.3, AC011445.2, AC011468.5, AC011731.1, AC012313.9,
AC012615.1, AC013565.3, AC015795.1, AC015802.4, AC015813.4, AC015849.2, AC016405.2, AC016722.3, AC016738.1, AC016773.1, AC017104.1, AC018521.3, AC018553.2, AC019254.1, AC019349.1, AC020910.5, AC022034.4, AC022098.2, AC022098.4, AC022146.2, AC022154.1, AC022364.1, AC022509.3, AC022509.4, AC022706.1,
AC022916.1, AC023509.3, AC024575.1, AC026191.1, AC026202.3, AC026691.1, AC026803.2, AC027031.2, AC027237.4, AC027307.1, AC027801.1, AC034102.3, AC034206.1, AC044849.1, AC051619.8, AC051649.1, AC064807.3, AC067817.1, AC067930.1, AC068205.2, AC068418.1, AC068790.6, AC069185.1, AC073283.2, AC073314.1,
AC073389.1, AC073957.1, AC074032.1, AC074194.1, AC074212.1, AC078828.1, AC078850.2, AC078929.1, AC079790.1, AC080078.1, AC080129.1, AC083843.2, AC083880.1, AC084018.1, AC084125.1, AC084346.1, AC087190.2, AC087239.1, AC087289.2, AC087388.1, AC087521.3, AC090023.2, AC090360.1, AC090409.1, AC090791.1,
AC091212.1, AC091271.1, AC091965.1, AC092067.1, AC092265.1, AC092295.1, AC092435.1, AC092468.1, AC092675.1, AC092807.1, AC093152.1, AC093503.1, AC093620.1, AC093904.1, AC097372.1, AC098850.2, AC098934.4, AC099314.1, AC099343.2, AC099684.3, AC100778.3, AC100791.1, AC100835.1, AC103724.3, AC104123.1,
AC104506.1, AC104662.2, AC105094.2, AC105137.2, AC105450.1, AC108002.1, AC108751.4, AC110285.5, AC110769.2, AC112220.2, AC114489.1, AC114956.1, AC115618.1, AC116025.2, AC117383.1, AC118553.1, AC118755.1, AC119427.1, AC121338.1, AC123595.2, AC124276.1, AC125494.1, AC126696.1, AC127522.1, AC129492.2,
AC131235.3, AC132872.1, AC132872.2, AC133550.3, AC134043.2, AC135050.5, AC135178.4, AC137590.2, AC137936.1, AC138207.4, AC138393.3, AC139149.1, AC139530.1, AC142472.1, AC144450.1, AC145285.3, AC233992.3, AC245014.1, AC245052.1, ACAA1, ACACA, ACAD10, ACAD8, ACADL, ACAT2,
ACBD3, ACBD4, ACHE, ACIN1, ACKR2, ACOT1, ACOT2, ACOT4, ACOT8, ACOX1, ACP2, ACSF3, ACSL3, ACTB, ACTG1, ACTL6A, ACTMAP, ACTN1, ACTN1-DT, ACTN3, ACTR10, ACTR1B, ACTR2, ACTR3, ACTR6,
ACY1, ACYP1, ACYP2, ADAM15, ADAM17, ADAMTS1, ADAMTS14, ADAMTS15, ADAMTS17, ADAMTS19, ADAMTS3, ADAMTS6, ADAMTS9, ADAMTSL3, ADAMTSL4, ADAMTSL5, ADAP1, ADAP2, ADARB1, ADAT2, ADAT3, ADCK5, ADD1, ADGRA3, ADGRD1,
ADGRE3, ADGRF3, ADGRG1, ADGRL1, ADGRL1-AS1, ADGRL2, ADGRV1, ADIPOR2, ADK, ADM, ADNP, ADORA2B, ADPGK, ADPRHL1, ADPRM, ADPRS, ADRM1, ADTRP, AEN, AF124730.1, AF129075.2, AF129408.1, AFAP1, AFDN, AFF1,
AFG2A, AFTPH, AGAP2-AS1, AGAP3, AGBL3, AGBL5, AGBL5-AS1, AGFG1, AGGF1, AGL, AGO2, AGO3, AGPAT1, AGPAT4, AHCTF1, AHCY, AHCYL1, AHCYL2, AHI1, AHNAK, AIFM1, AIFM2, AIG1, AIMP1, AIRIM,
AJUBA, AK2, AK5, AK9, AKAP11, AKAP8, AKAP8L, AKIRIN1, AKNAD1, AKR1B1, AKT1, AKT1S1, AKT3, AL008635.1, AL008636.1, AL021878.2, AL022157.1, AL023803.3, AL023881.1, AL031665.2, AL031668.1, AL035420.3, AL035701.1, AL049597.2, AL049775.2,
AL049780.2, AL049796.1, AL118558.3, AL121761.1, AL121820.2, AL121944.1, AL133346.1, AL133551.1, AL135905.1, AL136115.1, AL136172.1, AL136309.4, AL136982.7, AL137802.2, AL137856.1, AL138762.1, AL138767.1, AL138831.1, AL138966.2, AL139099.4, AL139286.2, AL139412.1, AL139420.2, AL157400.5, AL158151.3,
AL158835.2, AL160313.1, AL160408.4, AL160411.1, AL161640.1, AL161937.1, AL162171.1, AL162591.2, AL162713.1, AL163953.1, AL353651.1, AL353708.1, AL353708.3, AL353803.4, AL354811.1, AL354919.2, AL355297.2, AL356310.1, AL356441.1, AL356488.2, AL357033.1, AL357033.3, AL357054.4, AL358472.4, AL358933.1,
AL359182.1, AL359258.2, AL359636.1, AL359878.1, AL360012.1, AL360182.2, AL365356.4, AL365436.2, AL390066.1, AL391069.3, AL392172.1, AL449266.1, AL450468.2, AL512604.3, AL512625.2, AL513211.1, AL513314.1, AL513314.2, AL583722.1, AL590666.1, AL590705.1, AL590787.1, AL590822.1, AL592071.1, AL592146.1,
AL592494.2, AL596442.2, AL603840.1, AL627171.1, AL645939.4, AL645941.1, AL662844.4, AL669970.2, AL731577.2, AL844908.2, ALAD, ALAS1, ALCAM, ALDH1A1, ALDH1A2, ALDH3B1, ALDH5A1, ALDH9A1, ALDOA, ALG10B, ALG13, ALG1L9P, ALG2, ALG3, ALG6,
ALG9, ALKBH2, ALKBH3, ALKBH3-AS1, ALKBH6, ALKBH7, ALMS1, ALOX12, ALOXE3, ALPK2, ALS2, AMD1, AMDHD1, AMN1, AMN1-AS1, AMOTL1, AMOTL2, AMPD3, AMZ1, AMZ2P1, ANAPC10, ANAPC13, ANAPC5, ANAPC7, ANG,
ANGPTL4, ANK2, ANKMY2, ANKRD1, ANKRD11, ANKRD11-AS2, ANKRD12, ANKRD13C-DT, ANKRD13D, ANKRD17, ANKRD23, ANKRD24, ANKRD27, ANKRD28, ANKRD29, ANKRD31, ANKRD33BP1, ANKRD34A, ANKRD36, ANKRD36B, ANKRD39, ANKRD40, ANKRD42, ANKRD42-DT, ANKRD46,
ANKRD49, ANKRD53, ANKRD62, ANKRD9, ANKS6, ANO10, ANO6, ANO8, ANP32B, ANP32E, ANTXR1, ANXA11, ANXA2, ANXA3, ANXA4, ANXA5, ANXA6, AOPEP, AOX1, AP000640.1, AP000757.2, AP000864.1, AP000879.2, AP000894.4, AP001107.5,
AP001160.3, AP001178.1, AP001267.2, AP001267.4, AP001363.2, AP001412.1, AP001442.1, AP001596.1, AP002008.1, AP003059.2, AP003068.1, AP003419.3, AP003501.1, AP003555.1, AP004609.1, AP005137.2, AP005264.1, AP1AR, AP1B1, AP1M1, AP1M2, AP2B1, AP2S1, AP3B1, AP3M2,
AP3S2, AP4B1, AP4E1, AP4M1, APBA1, APBA2, APBB2, APBB3, APC2, APCDD1L, APCDD1L-DT, APEH, APEX1, APLF, APLP2, APOA5, APOBEC3B, APOLD1, APOM, APOO, APP, APRT, APTX, AQP1, AQP7,
AQR, ARAP1, ARAP2, ARAP2-AS1, ARAP3, ARB2A, AREG, AREL1, ARF1, ARF3, ARF6, ARFGEF2, ARFIP1, ARG2, ARHGAP17, ARHGAP18, ARHGAP21, ARHGAP23, ARHGAP24, ARHGAP26, ARHGAP27, ARHGAP27P1-BPTFP1-KPNA2P3, ARHGAP31-AS1, ARHGAP33, ARHGAP35,
ARHGAP45, ARHGAP5, ARHGDIA, ARHGEF1, ARHGEF10, ARHGEF2, ARHGEF2-AS1, ARHGEF6, ARID1A, ARID1B, ARID2, ARID3A, ARID4A, ARID5B, ARIH1, ARIH2, ARL1, ARL14EP, ARL16, ARL2, ARL2-SNX15, ARL4A, ARL5AP3, ARL6IP1, ARL6IP5,
ARL6IP6, ARL8B, ARMC1, ARMC12, ARMCX5, ARMCX5-GPRASP2, ARMH1, ARMH3, ARMH4, ARNT, ARNT2, ARPC1A, ARPC2, ARPC4, ARPC4-TTLL3, ARPC5, ARRB1, ARRB2, ARRDC1, ARRDC2, ARRDC3, ARRDC3-AS1, ARRDC4, ARSB, ARSK,
ARV1, ARVCF, ASAH1, ASAH2B, ASB1, ASB6, ASB7, ASF1A, ASF1B, ASGR1, ASNSD1, ASPH, ASPSCR1, ASXL1, ASXL2, ATAD2, ATAD2B, ATAD3A, ATAD5, ATF3, ATF4, ATF5, ATF6, ATF6-DT, ATF6B,
ATF7IP, ATG10, ATG101, ATG2A, ATG4B, ATG4C, ATG5, ATL1, ATL2, ATL3, ATM, ATOH8, ATOSB, ATP10A, ATP13A1, ATP13A4, ATP1B1, ATP1B3, ATP2A2, ATP2B1, ATP2B4, ATP2C1, ATP5F1B, ATP5F1D, ATP5F1E,
ATP5IF1, ATP5MC2, ATP5ME, ATP5MGP3, ATP5MK, ATP5PB, ATP5PD, ATP5PF, ATP5PO, ATP6AP1, ATP6AP1-DT, ATP6V0A1, ATP6V0CP3, ATP6V0E1, ATP6V1B1-AS1, ATP6V1E1, ATP6V1E2, ATP6V1G2, ATP6V1G2-DDX39B, ATP8B3, ATP9A, ATPAF1, ATPAF2, ATRX, ATXN2,
ATXN2L, ATXN7, ATXN7L3, ATXN7L3-AS1, AUP1, AURKA, AURKAIP1, AVPI1, AXDND1, AXL, AZI2, AZIN1, B2M, B3GALNT1, B3GALNT2, B3GALT9, B3GNT5, B4GALT4, B4GALT5, B4GALT7, B4GAT1, B4GAT1-DT, BAALC, BABAM1, BABAM2,
BACC1, BACE1, BAG2, BAG6, BAHD1, BAK1, BAMBI, BANF1, BANP, BARD1, BATF, BATF2, BAZ1A, BAZ1B, BBC3, BBIP1, BBOF1, BBOX1-AS1, BBX, BCAN-AS2, BCAR1, BCAR3, BCAS4, BCKDK, BCL2L1,
BCL2L11, BCL2L12, BCL2L13, BCL6B, BCL7A, BCL7C, BCL9, BCL9L, BCLAF1, BCORL1, BCR, BCS1L, BCYRN1, BDH1, BDH2, BDNF, BECN1, BEGAIN, BEND3, BEND6, BEND7, BET1, BET1L, BFSP1, BHLHA15,
BHLHE40-AS1, BICD2, BICRAL, BIN1, BIRC3, BIVM, BKGD, BLOC1S5, BLOC1S5-TXNDC5, BLVRB, BLZF1, BMAL1, BMF, BMP1, BMP4, BMS1P1, BMS1P4, BMS1P4-AGAP5, BNIP1, BNIP3L, BOD1L1, BORA, BORCS8, BPGM, BPHL,
BPTF, BRAP, BRCA1, BRD2, BRF1, BRF2, BRI3BP, BRIX1, BRK1, BRMS1L, BRPF1, BRPF3, BRSK1, BRWD3, BSCL2, BSDC1, BSG, BST2, BTBD1, BTBD10, BTBD19, BTBD7, BTC, BTD, BTF3,
BTF3L4, BTG1, BTK, BTN2A1, BTN2A2, BTN2A3P, BTN3A3, BTNL12P, BUB3, BUD13-DT, BUD31, BZW1, BZW2, C10orf90, C10orf95-AS1, C11orf58, C11orf65, C11orf71, C11orf98, C12orf76, C14orf132, C14orf93, C16orf46-AS1, C16orf95-DT, C17orf75,
C18orf32, C19orf33, C19orf38, C19orf44, C19orf48P, C19orf53, C1GALT1C1, C1GALT1C1L, C1orf105, C1orf174, C1orf56, C1QBP, C1QTNF6, C1RL, C20orf141, C20orf204, C21orf58, C21orf91, C2CD2L, C2orf42, C2orf68, C2orf76, C2orf78, C2orf92, C3orf38,
C4orf33, C4orf36, C4orf46, C4orf51, C4orf54, C5AR1, C5orf15, C5orf24, C5orf34, C5orf47, C6orf120, C6orf132, C6orf141, C6orf47, C6orf62, C6orf89, C8orf82, C9, C9orf40, C9orf43, C9orf72, CA2, CAAP1, CAB39L, CABLES1,
CABP1, CACHD1, CACNA1A, CACNA1G, CACTIN, CACYBP, CAGE1, CALCR, CALD1, CALM1, CALM2, CALM3, CALR, CALR3, CALU, CAMK2B, CAMK2D, CAMKK2, CAMKMT, CAMLG, CAMTA1, CAMTA2, CAND1, CANX, CAP1,
CAP1P2, CAP2, CAPG, CAPN1, CAPN1-AS1, CAPN2, CAPN8, CAPNS1, CAPRIN1, CAPS2, CARD10, CARD19, CARD8, CARS1, CARS2, CASC11, CASC2, CASC3, CASKIN2, CASP6, CASP7, CASP9, CAST, CASTOR3P, CAT,
CATSPER1, CATSPERD, CATSPERG, CATSPERZ, CAV2, CAV2-DT, CBL, CBLN3, CBR1, CBR3, CBR3-AS1, CBR4, CBX3, CBX5, CBX8, CC2D2A, CC2D2B, CCAR1, CCDC106, CCDC107, CCDC12, CCDC121, CCDC126, CCDC137, CCDC142,
CCDC146, CCDC149, CCDC15, CCDC157, CCDC159, CCDC163, CCDC167, CCDC183, CCDC186, CCDC190, CCDC192, CCDC196, CCDC30, CCDC38, CCDC43, CCDC47, CCDC51, CCDC57, CCDC62, CCDC66, CCDC69, CCDC78, CCDC8, CCDC85A, CCDC85C,
CCDC88A, CCDC88B, CCDC88C, CCDC90B, CCDC91, CCDC97, CCDC9B, CCHCR1, CCL28, CCN2, CCN3, CCN5, CCNC, CCND1, CCND3, CCNG2, CCNH, CCNJ, CCNL1, CCNO, CCNO-DT, CCNT1, CCNYL1, CCPG1, CCR5AS,
CCRL2, CCSER2, CCT2, CCT3, CCT6A, CCT7, CD101-AS1, CD151, CD163L1, CD22, CD2BP2, CD34, CD40, CD44, CD44-DT, CD46, CD55, CD59, CD68, CD83, CDC14A, CDC14B, CDC20, CDC20-DT, CDC25A,
CDC26, CDC27, CDC37, CDC40, CDC42BPA, CDC42EP1, CDC42EP3, CDC42SE1, CDC50A, CDC5L, CDC6, CDC7, CDC73, CDCA7L, CDCA8, CDH13-AS2, CDH24, CDIP1, CDK1, CDK10, CDK11A, CDK12, CDK15, CDK17, CDK19,
CDK2AP2, CDK5RAP1, CDK5RAP2, CDK6, CDK6-AS1, CDK7, CDKAL1, CDKL1, CDKL3, CDKN2A, CDKN2C, CDKN2D, CDKN3, CDON, CDPF1, CDS2, CEBPA, CEBPA-DT, CEBPB, CEBPB-AS1, CEBPD, CEBPG, CEBPZ, CEMP1, CENATAC,
CENPA, CENPE, CENPF, CENPH, CENPI, CENPQ, CENPU, CEP112, CEP135, CEP152, CEP164, CEP19, CEP290, CEP295, CEP350, CEP57, CEP57L1, CEP68, CEP78, CEP83, CEP85L, CEP89, CEP95, CEP97, CERCAM,
CFAP119, CFAP20, CFAP210, CFAP251, CFAP418, CFAP52, CFAP54, CFAP68, CFB, CFDP1, CFLAR, CFLAR-AS1, CGGBP1, CHAC1, CHAF1A, CHCHD2, CHCHD3, CHD1L, CHD3, CHD6, CHD8, CHD9, CHD9NB, CHEK1, CHERP,
CHFR, CHILL1, CHKA, CHLSN, CHMP1A, CHMP2A, CHMP3, CHMP4A, CHN2, CHP1, CHPF, CHST11, CHSY1, CHTOP, CHURC1, CHURC1-FNTB, CIB2, CIBAR1, CIBAR1-DT, CIC, CIDECP1, CIITA, CIMAP1D, CIMIP5, CIPC,
CIRBP, CISH, CIT, CITED1, CITED2, CITED4, CIZ1, CKAP2L, CKAP4, CKAP5, CKB, CKS1B, CKS2, CLASP1, CLASP2, CLBA1, CLCC1, CLCF1, CLCN2, CLCN3, CLCN6, CLCN7, CLDN14-AS1, CLDN2, CLDN6,
CLDND1, CLDND1-AS1, CLEC2D, CLIC1, CLIC6, CLIP1, CLIP4, CLK1, CLK3, CLMP, CLN3, CLN8, CLNS1A, CLSPN, CLTA, CLTC, CLTCL1, CMAHP, CMBL, CMTM3, CMTM7, CNBD2, CNEP1R1, CNIH1, CNIH2,
CNIH3, CNKSR3, CNN3, CNNM2, CNNM3, CNOT12, CNOT3, CNOT6, CNOT8, CNOT9, CNP, CNST, COA1, COA6, COA6-AS1, COASY, COG1, COG2, COIL, COL12A1, COL16A1, COL1A1, COL27A1, COL5A1, COL5A3,
COL6A1, COL7A1, COL9A2, COL9A3, COLGALT1, COMMD10, COMMD2, COMMD5, COMMD7, COMTD1, COPA, COPB1, COPE, COPS3, COPS4, COPS5, COQ2, COQ4, COQ5, COQ6, COQ8B, CORO1C, CORO2A, CORO7, CORO7-PAM16,
COTL1, COX10, COX10-DT, COX14, COX15, COX16, COX20, COX6A1, COX6C, COX7A2, COX7C, COX8A, COXFA4L3, CP, CPA4, CPAP, CPD, CPEB2, CPEB2-DT, CPEB3, CPEB4, CPNE1, CPOX, CPSF1, CPSF3,
CPT1A, CPVL, CRACR2B, CRADD, CRAMP1, CREB3L1, CREB3L4, CREBL2, CREBRF, CREBZF, CREG1, CRELD1, CRIP2, CRIPT, CRK, CRKL, CRLF1, CRLS1, CROCCP2, CRTAP, CRTC2, CRY2, CRYBB2P1, CRYL1, CRYZL1,
CSAD, CSDE1, CSE1L, CSE1L-DT, CSF1, CSF1R, CSF2, CSF2RA, CSGALNACT1, CSGALNACT2, CSGALNACT2-DT, CSK, CSKMT, CSMD3, CSNK1D, CSNK1E, CSNK1G1, CSNK2B, CSPP1, CSTF1, CSTF2T, CSTPP1, CT75, CTBP1, CTBP1-DT,
CTCF, CTDNEP1, CTDSP1, CTH, CTNNA1, CTNNB1, CTNNBL1, CTNND1, CTNS, CTSB, CTSC, CTSE, CTSZ, CTTNBP2NL, CTU2, CUEDC1, CUEDC2, CUL4A, CUL5, CUL7, CUL9, CUTA, CUTC, CUX1, CWC15,
CWF19L1, CWF19L2, CXCL14, CXCL8, CXXC1, CYB561A3, CYB561D2, CYB5A, CYB5D1, CYB5D2, CYB5R2, CYBA, CYCS, CYGB, CYP1B1, CYP1B1-AS1, CYP26A1, CYP26B1, CYP27B1, CYP2R1, CYP2U1, CYP39A1, CYP51A1, CYP51A1-AS1, CYREN,
CYSTM1, CYTH1, CYTH4, CYTOR, CYYR1-AS1, DAAM1, DAB1, DAB2, DAB2IP, DACT3, DACT3-AS1, DAGLA, DAGLB, DALRD3, DARS1-AS1, DAW1, DAXX, DAZAP1, DBF4B, DBI, DBIL5P, DBNDD2, DBP, DBT, DCAF11,
DCAF15, DCAF16, DCAF4, DCAKD, DCBLD2, DCDC1, DCLRE1A, DCLRE1B, DCLRE1C, DCP1A, DCST2, DCTD, DCTN1, DCTPP1, DCUN1D2, DCUN1D3, DCUN1D4, DCUN1D5, DDA1, DDAH2, DDB1, DDB2, DDIAS, DDIT3, DDIT4,
DDIT4-AS1, DDR1, DDX1, DDX10, DDX11L17, DDX17, DDX19A, DDX19A-DT, DDX24, DDX25, DDX27, DDX31, DDX39A, DDX39B, DDX39B-AS1, DDX41, DDX42, DDX47, DDX49, DDX5, DDX50, DDX51, DDX54, DDX55, DDX59,
DDX59-AS1, DDX60, DEAF1, DEDD, DEDD2, DEF6, DELE1, DENND2B, DENND3, DENND4A, DENND6A, DENND6A-DT, DENND6B, DENR, DEPTOR, DFFA, DGAT1, DGKA, DGKD, DGKQ, DGLUCY, DGUOK, DHCR24, DHDDS, DHFR,
DHODH, DHPS, DHRS1, DHRS12, DHRS13, DHRS3, DHRS7, DHTKD1, DHX16, DHX33, DHX34, DHX35, DHX36, DHX8, DIABLO, DIAPH1, DIAPH1-AS1, DICER1, DICER1-AS1, DIDO1, DIP2B, DIS3L2, DISC1, DIXDC1, DKK3,
DKKL1, DLAT, DLC1, DLD, DLEU2, DLG1, DLG2, DLGAP1-AS6, DLGAP4, DLGAP4-AS1, DLGAP5, DLL3, DLST, DMAC2, DMAC2L, DMAP1, DMKN, DMTF1, DMTF1-AS1, DMXL1, DMXL2, DNAAF10, DNAAF19, DNAH11, DNAH14,
DNAH2, DNAI1, DNAI3, DNAI4, DNAJB1, DNAJB11, DNAJB12, DNAJB5, DNAJB5-DT, DNAJC1, DNAJC16, DNAJC2, DNAJC24, DNAJC25, DNAJC25-GNG10, DNAJC3, DNAJC3-DT, DNAJC5, DNAJC9-AS1, DNAL1, DNASE2, DNLZ, DNM2, DNMT1, DNPEP,
DNTTIP2, DOC2A, DOCK5, DOCK6, DOHH, DOK7, DOLK, DONSON, DPAGT1, DPF1, DPF3, DPH3, DPH7, DPM1, DPM2, DPP3, DPP8, DPP9, DPY19L2P2, DPY19L3, DPY19L3-DT, DPY19L4, DPYSL2, DRAM1, DRAXIN,
DRC10, DRC12, DRC3, DRC9, DRG2, DSCAM-AS1, DSCAML1, DSCC1, DSN1, DSP, DST, DSTN, DSTYK, DTD1, DTL, DTNA, DTNA-AS1, DTNB, DTWD1, DTWD2, DUBR, DUS1L, DUS3L, DUSP1, DUSP10,
DUSP12, DUSP14, DUSP22, DUSP23, DUSP3, DUSP5, DUSP6, DUSP7, DUSP8, DVL2, DXO, DYNC2I2, DYNLL1, DYNLRB1, DYNLT2, DYNLT4, DYRK3, DYRK3-AS1, DYSF, E2F3, E2F6, E2F7, EAF1, EAF2, EARS2,
EBAG9, EBLN3P, EBP, ECE2, ECH1, ECHDC2, ECI1, ECI2, ECI2-DT, ECM1, ECPAS, ECSIT, EDEM2, EDF1, EDN1, EDRF1, EDRF1-DT, EEA1, EEF1A1, EEF1A1P23, EEF1A2, EEF1G, EEF2K, EFCAB11, EFCAB13,
EFHC1, EFNA1, EFNA3, EFNA4, EFNA4-EFNA3, EFNA5, EFNB1, EFR3A, EFTUD2, EGFLAM-AS5, EGR1, EGR2, EGR3, EGR4, EHBP1, EHBP1L1, EHD1, EHD2, EHD4, EHF, EHMT2, EI24, EID2B, EIF1, EIF1AD,
EIF1B, EIF2AK3, EIF2AK3-DT, EIF2AK4, EIF2B1, EIF2B2, EIF2B4, EIF2B5, EIF2D, EIF2S3, EIF3A, EIF3E, EIF3F, EIF3G, EIF3H, EIF3I, EIF3J, EIF3J-DT, EIF4A1, EIF4A2, EIF4E, EIF4G1, EIF4G2, EIF4G3, EIF5,
EIF5A, EIF5B, EIPR1, ELAC2, ELANE, ELAVL1, ELF2, ELF3, ELK3, ELK4, ELL, ELL2, ELMO2, ELMOD3, ELOF1, ELOVL5, ELOVL6, ELP2, ELP4, ELP5, EMC6, EMC9, EMD, EME1, EME2,
EML2, EML2-AS1, EMP1, EMSY, EMSY-DT, ENC1, ENDOG, ENDOV, ENKUR, ENO1, ENO3, ENOPH1, ENOSF1, ENOX1, ENOX2, ENPP3, ENPP4, ENSG00000064489, ENSG00000111671, ENSG00000111780, ENSG00000115239, ENSG00000116957, ENSG00000119812, ENSG00000124224, ENSG00000124593,
ENSG00000130703, ENSG00000133961, ENSG00000139323, ENSG00000141858, ENSG00000148362, ENSG00000158169, ENSG00000159216, ENSG00000163156, ENSG00000166272, ENSG00000167774, ENSG00000167807, ENSG00000168852, ENSG00000169093, ENSG00000174840, ENSG00000176124, ENSG00000176700, ENSG00000176912, ENSG00000176933, ENSG00000177337, ENSG00000177738, ENSG00000177822, ENSG00000178636, ENSG00000180071, ENSG00000183514, ENSG00000183674,
ENSG00000184012, ENSG00000184220, ENSG00000185168, ENSG00000186184, ENSG00000186301, ENSG00000186854, ENSG00000188365, ENSG00000196295, ENSG00000196605, ENSG00000196741, ENSG00000196826, ENSG00000196951, ENSG00000197099, ENSG00000197912, ENSG00000198106, ENSG00000203321, ENSG00000203761, ENSG00000203804, ENSG00000204060, ENSG00000204709, ENSG00000204860, ENSG00000205794, ENSG00000206828, ENSG00000213160, ENSG00000213904,
ENSG00000214347, ENSG00000214439, ENSG00000214559, ENSG00000214900, ENSG00000215023, ENSG00000215154, ENSG00000215296, ENSG00000215838, ENSG00000216624, ENSG00000216775, ENSG00000218586, ENSG00000220804, ENSG00000223473, ENSG00000223485, ENSG00000223725, ENSG00000223734, ENSG00000223745, ENSG00000223768, ENSG00000223797, ENSG00000224032, ENSG00000224086, ENSG00000224157, ENSG00000224467, ENSG00000224579, ENSG00000224614,
ENSG00000224616, ENSG00000224666, ENSG00000224727, ENSG00000224897, ENSG00000224988, ENSG00000225173, ENSG00000225446, ENSG00000225506, ENSG00000225511, ENSG00000225720, ENSG00000225727, ENSG00000225914, ENSG00000225981, ENSG00000226200, ENSG00000226239, ENSG00000226330, ENSG00000226570, ENSG00000226604, ENSG00000226756, ENSG00000226819, ENSG00000226864, ENSG00000227014, ENSG00000227036, ENSG00000227540, ENSG00000227634,
ENSG00000227702, ENSG00000227775, ENSG00000227799, ENSG00000227946, ENSG00000228288, ENSG00000228293, ENSG00000228323, ENSG00000228327, ENSG00000228340, ENSG00000228404, ENSG00000228420, ENSG00000228432, ENSG00000228624, ENSG00000228903, ENSG00000229167, ENSG00000229291, ENSG00000229388, ENSG00000229498, ENSG00000229539, ENSG00000229582, ENSG00000229647, ENSG00000229947, ENSG00000229989, ENSG00000230124, ENSG00000230185,
ENSG00000230310, ENSG00000230385, ENSG00000230438, ENSG00000230530, ENSG00000230731, ENSG00000230955, ENSG00000231154, ENSG00000231160, ENSG00000231170, ENSG00000231188, ENSG00000231304, ENSG00000231770, ENSG00000231856, ENSG00000232065, ENSG00000232098, ENSG00000232104, ENSG00000232115, ENSG00000232298, ENSG00000232412, ENSG00000232504, ENSG00000232725, ENSG00000232788, ENSG00000232848, ENSG00000232909, ENSG00000232912,
ENSG00000233117, ENSG00000233203, ENSG00000233246, ENSG00000233396, ENSG00000233547, ENSG00000233723, ENSG00000233806, ENSG00000233825, ENSG00000233975, ENSG00000234494, ENSG00000234509, ENSG00000234695, ENSG00000234773, ENSG00000234816, ENSG00000235159, ENSG00000235408, ENSG00000235420, ENSG00000235497, ENSG00000235501, ENSG00000235910, ENSG00000235944, ENSG00000236053, ENSG00000236200, ENSG00000236352, ENSG00000236420,
ENSG00000236514, ENSG00000236527, ENSG00000236617, ENSG00000236658, ENSG00000236677, ENSG00000236751, ENSG00000236869, ENSG00000237166, ENSG00000237193, ENSG00000237259, ENSG00000237352, ENSG00000237436, ENSG00000237620, ENSG00000237775, ENSG00000237786, ENSG00000237945, ENSG00000238018, ENSG00000238045, ENSG00000238266, ENSG00000238287, ENSG00000238290, ENSG00000239332, ENSG00000239523, ENSG00000239899, ENSG00000239926,
ENSG00000239944, ENSG00000239969, ENSG00000240006, ENSG00000240216, ENSG00000241690, ENSG00000242073, ENSG00000242136, ENSG00000242147, ENSG00000242759, ENSG00000243243, ENSG00000243280, ENSG00000243479, ENSG00000243491, ENSG00000244513, ENSG00000244541, ENSG00000244560, ENSG00000244573, ENSG00000245281, ENSG00000245322, ENSG00000245330, ENSG00000245526, ENSG00000245552, ENSG00000245750, ENSG00000245904, ENSG00000246250,
ENSG00000246263, ENSG00000246334, ENSG00000246982, ENSG00000247199, ENSG00000247324, ENSG00000247699, ENSG00000248092, ENSG00000248101, ENSG00000248161, ENSG00000248275, ENSG00000248288, ENSG00000248461, ENSG00000248821, ENSG00000248846, ENSG00000248925, ENSG00000248993, ENSG00000248996, ENSG00000249085, ENSG00000249240, ENSG00000249249, ENSG00000249421, ENSG00000249494, ENSG00000249572, ENSG00000249590, ENSG00000249673,
ENSG00000249738, ENSG00000249740, ENSG00000250222, ENSG00000250264, ENSG00000250362, ENSG00000250519, ENSG00000250770, ENSG00000250914, ENSG00000250938, ENSG00000251003, ENSG00000251079, ENSG00000251161, ENSG00000251279, ENSG00000251298, ENSG00000251445, ENSG00000251535, ENSG00000251537, ENSG00000251583, ENSG00000253125, ENSG00000253227, ENSG00000253257, ENSG00000253320, ENSG00000253395, ENSG00000253445, ENSG00000253549,
ENSG00000253582, ENSG00000253603, ENSG00000253917, ENSG00000254010, ENSG00000254363, ENSG00000254483, ENSG00000254552, ENSG00000254554, ENSG00000254670, ENSG00000254692, ENSG00000254699, ENSG00000254732, ENSG00000254762, ENSG00000254779, ENSG00000254842, ENSG00000254854, ENSG00000254860, ENSG00000254973, ENSG00000255045, ENSG00000255104, ENSG00000255121, ENSG00000255159, ENSG00000255198, ENSG00000255234, ENSG00000255236

Factor: MBD3 (methyl-CpG binding domain protein 3)
